GO term: inositol hexakisphosphate 3-phosphatase activity
Species: Homo sapiens
Database: Gene Ontology annotations
Description: Catalysis of the reaction: myo-inositol hexakisphosphate + H2O = D-myo-inositol 1,2,4,5,6-pentakisphosphate + phosphate.
Identifier: GO:0016158
Synonyms: 3-phytase activity; myo-inositol-hexaphosphate 3-phosphohydrolase activity; phytate 3-phosphatase activity
Parent terms: is a inositol hexakisphosphate phosphatase activity
Aspect: molecular function
Evidence codes: EXP inferred from experiment; IEA electronic annotation; TAS traceable author statement

Genes annotated directly (1):
- MINPP1 (multiple inositol-polyphosphate phosphatase 1): enables, EXP PMID:16759730; EXP PMID:33257696; EXP PMID:36589890; TAS; 1 more
